# ELTANOLONE

Organism: Homo sapiens
Source: Probes & Drugs

Targets (17):
- GABRP (gamma-aminobutyric acid type A receptor subunit pi): biochemical pActivity 7.15
- GABRA2 (gamma-aminobutyric acid type A receptor subunit alpha2): biochemical pActivity 7.15
- GABRG3 (gamma-aminobutyric acid type A receptor subunit gamma3): biochemical pActivity 7.15
- GABRA3 (gamma-aminobutyric acid type A receptor subunit alpha3): biochemical pActivity 7.15
- GABRB2 (gamma-aminobutyric acid type A receptor subunit beta2): biochemical pActivity 7.15
- GABRE (gamma-aminobutyric acid type A receptor subunit epsilon): biochemical pActivity 7.15
- GABRA1 (gamma-aminobutyric acid type A receptor subunit alpha1): biochemical pActivity 7.15
- GABRB3 (gamma-aminobutyric acid type A receptor subunit beta3): biochemical pActivity 7.15
- AMPC: biochemical pActivity 5.35
- GABRA5 (gamma-aminobutyric acid type A receptor subunit alpha5): biochemical pActivity 7.15
- GABRA4 (gamma-aminobutyric acid type A receptor subunit alpha4): biochemical pActivity 7.15
- GABRD (gamma-aminobutyric acid type A receptor subunit delta): biochemical pActivity 7.15
- GABRG2 (gamma-aminobutyric acid type A receptor subunit gamma2): biochemical pActivity 7.15
- GABRA6 (gamma-aminobutyric acid type A receptor subunit alpha6): biochemical pActivity 7.15
- GABRG1 (gamma-aminobutyric acid type A receptor subunit gamma1): biochemical pActivity 7.15
- GABRB1 (gamma-aminobutyric acid type A receptor subunit beta1): biochemical pActivity 7.15
- GABRQ (gamma-aminobutyric acid type A receptor subunit theta): biochemical pActivity 7.15
